microRNA set: GO0070206 protein trimerization
Species: Mus musculus
Database: miEAA, miRWalk GO mature

microRNAs (1):
mmu-let-7b-5p
